microRNA set: adult feeding behavior (GO:0008343)
Species: Homo sapiens
Database: miEAA, GO Annotations indirect mature

microRNAs (19):
hsa-miR-208a-3p, hsa-miR-208b-3p, hsa-miR-26b-5p, hsa-miR-320a-3p, hsa-miR-335-5p, hsa-miR-3658, hsa-miR-3667-3p, hsa-miR-488-3p, hsa-miR-499a-5p, hsa-miR-510-3p, hsa-miR-556-3p, hsa-miR-561-3p, hsa-miR-617, hsa-miR-6504-3p, hsa-miR-6505-3p, hsa-miR-6734-3p, hsa-miR-6868-3p, hsa-miR-7856-5p, hsa-miR-889-3p
